Organism: Candida albicans SC5314
Source: Gene Ontology annotations
Aspect: molecular function
Evidence codes: IBA biological aspect of ancestor

Genes annotated directly (2):
- PEX14 (Pex14p): enables, IBA
- CAALFM_C307130WA (cornichon family protein): enables, IBA

Further genes annotated to more specific terms (3):
CAG1, GPA2, PRA1

GO term: signaling receptor binding
Binding to one or more specific sites on a receptor molecule, a macromolecule that undergoes combination with a hormone, neurotransmitter, drug or intracellular messenger to initiate a change in cell function.
Identifier: GO:0005102
Parent terms: is a protein binding
Child terms with annotated genes: G protein-coupled receptor binding (2); integrin binding (1)
